ZNF324 (zinc finger protein 324)
Homo sapiens, ChIP-Atlas target genes

Method: ChIP-seq peaks within 1 kb of the transcription start site, averaged over public experiments; at most 1,000 genes are listed

Genes ranked by mean peak score (1000):
JMJD1C, REEP3, YES1, SPATA33, GBA1, NDUFS7, STAT6, ZNF595, CASC3, GTF2H2C, BRWD1, POLR2J3, GTF2H2C_2, GTF2H2, PRDM10, PAXBP1, PRKAR1A, OPLAH, ITGB3BP, EFCAB7, ZNF234, SIRT4, LRP6, NOP16, HIGD2A,
NME1-NME2, NME1, CFLAR, SLC24A1, INTS14, STX16, DCP1A, ZNF790, NDUFS3, KBTBD4, TCF3, SCYL3, RBBP5, MTF2, ZNF829, ZNF568, PAFAH2, PAXX, SMG7, MED23, TRIP4, PEX3, ADAT2, TMEM41A, WASF2,
RBL1, DSTYK, ZNF571, ZNF540, DISC1, SSBP1, DNAJB12, ZBTB45, KDM5C, WDR74, RPS26, SMARCD2, RTTN, HOXB13, STAT3, AURKAIP1, RPL26L1, TRMO, REXO4, DYNC2I2, DHX40, ZNF335, LZTR1, UBC, CCAR2,
HEXA, LAMP1, NUF2, PIK3R3, CCDC59, SLC35E2B, RPL27, FKBP9, TMEM259, CCNI, MRPS23, GOLGA3, ZNF408, ARHGAP1, TMEM222, NDUFAB1, MRPS31, EIF2D, SMG8, SRCAP, LOC730183, UBE3B, PDAP1, BUD31, USP30,
UBE2Q1, DNAJB4, SETD1A, LRRC59, SF3A3, DDX3X, IPO13, ZFP30, GNB2, COQ8B, ZNF233, ZNF529, TMEM242, ZNF302, ZNF382, BRPF1, CATSPERG, SUPT7L, SLC4A1AP, ECE1, SOX8, LMF1, DNAJC14, ARHGAP28, ZZEF1,
CYB5D2, ZKSCAN2, STX18, WASHC2C, CLTC, SYNCRIP, FZD1, SLC25A53, KMT2D, CZIB, ATAD2, GPR137, POLG, TSNAX, TIMM22, PCNX2, ZNF292, TSC1, GFI1B, ARHGEF1, RBSN, FRA10AC1, DPP9, DMAP1, CFAP298-TCP10L,
CFAP298, ZMPSTE24, YARS1, S100PBP, ATG101, MCOLN1, TRDMT1, PPP6R1, ZNF383, ERAP1, DUS3L, HAUS5, ZNF566, ZCWPW1, MEPCE, PCID2, CUL4A, ZNF576, IRGQ, DRC8, ITFG2, MRPL39, LSR, LUC7L2, FMC1-LUC7L2,
STX4, SRFBP1, MVK, CAMKK1, BAG6, BCL9, USPL1, HMGB1, AP1G1, LYPD5, INKA2, DDX20, ZNF165, POLR3B, NPAS4, SMAP2, HNRNPH2, TEFM, TOR1AIP1, CHD4, NOC4L, KDM3A, DDX51, SUPV3L1, PLEKHG2,
KCTD9, CDCA2, PAK1IP1, CACTIN, C6orf52, TOP3B, PRRT4, RBM42, DNAJC18, MLEC, BMS1, AJUBA, TMEM248, CCNC, PCBP2, KANSL3, ILF3, CPPED1, SNRPD3, GUCD1, SPOP, NUP155, SELENOH, ZCCHC24, RBFOX2,
C15orf61, MAN2C1, RMND1, EIF2S3, CCDC174, DCPH1, PDE12, TDRKH, PPIL2, GTF3C5, PPP5D1P, INTS12, GSTCD, CALM3, PRPSAP1, CCDC124, KLHL20, VPS33A, WDR36, USP35, KCTD21, ETS2, CABIN1, DNAJC28, WDR11,
RABGAP1L, PES1, TMEM168, SLC33A1, PAF1, ZNF461, SPDYE14, SPDYE10, NFYC, RBM28, SUDS3, MIS18A, RPL37, PAIP2, SAYSD1, GTF2H4, CDIPT, ZBTB40, SFSWAP, ATXN7L2, NOL8, CENPP, AP3S2, PHF5A, NDUFA2,
IK, ACO2, EIF1AD, DRG2, BANF1, UROS, BCCIP, SURF6, PDE4A, LEMD2, EXD2, IPO4, MEMO1, COQ3, DHX33, WASHC2A, HEMK1, ANP32E, INTS10, ARFGEF2, ZNHIT1, PLOD3, METTL9, LRFN3, GOSR2,
TTC4, MRPL27, MRM3, GLOD4, EME1, CDIP1, TRUB2, COQ4, SNAP47, JMJD4, CXXC1, DDAH2, CACYBP, ATAD3A, ZNF181, CFAP410, CCDC97, USP9X, MRPL21, IGHMBP2, ARHGEF7, ZNF527, CHEK1, BNIP1, USP37,
UFC1, CNOT9, RWDD1, AARS2, TUT1, SPAG4, ERBB3, COL6A1, PLD3, C19orf47, XPNPEP3, ST13, RNASEK, OTULIN, NSA2, MPI, GFM2, LTA4H, INO80C, CDK5RAP1, STK40, VDAC2, RPS19, COX16, RPL5,
THUMPD1, DPP8, CSNK1D, ZNF260, TMBIM4, TARBP2, LRFN2, SLX9, KPNB1, ZNF565, ZNF146, MRPS15, LTN1, WDR83OS, WDR83, TOB2, POLR3E, POC1B-GALNT4, HPS5, GTF2H1, RPS3A, FAM168A, CYP4F11, TSFM, TFPT,
PRPF31, CCNT1, TOMM40, RRP15, HEMK2, MICALL1, CDC73, DNM1L, LUC7L, FMC1, METTL1, EEF1AKMT3, ALG10B, COPS7B, CHMP7, ADPRS, SUMF1, RAD51AP1, KPTN, FERRY3, AHCYL1, TATDN3, NSL1, ZSCAN25, ARL14EP,
PRRC2B, HAGH, FAHD1, IFNAR1, DNAH2, CNTROB, ZNF793, ZDHHC6, VTI1A, MRPL40, HIRA, DCP1B, UBOX5, TM9SF4, FASTKD5, SPSB1, SMG5, NOL12, ICE1, CNIH3, SMARCC2, HIF1AN, ECH1, SH2B1, RPS14,
TMEM87A, TADA1, GANC, SNRPB, SMN2, SMN1, SEMA6A, PPM1G, ZNF3, TTC1, RNPS1, KLHDC10, ZNF428, MDM4, SPRING1, RNFT2, SPAG9, MYO3A, DDX41, POLR1H, MRPS7, GGA3, ODAD2, WWOX, NAGPA,
GABPB2, RNF150, MRPL55, VPS45, SLC39A3, DOHH, DMAC2, ARHGAP19, AIFM1, TOR1A, SPACA6, KLHL12, CHUK, MTRFR, BORCS6, ADGRG1, B3GALNT2, ANKRD13A, ALKBH3, ZNF582, MTMR9, METTL26, EFTUD2, DNAAF19, ZNF839,
ZNF219, TEX19, NAGLU, ZNF687, SNAPC5, SCAND1, CDKL3, SEC13, RFX1, NUP214, GABARAP, COMMD4, CCT8, BRMS1L, TIMM17A, RPL15, RNF220, NKIRAS1, LOC112694756, KCTD5, FAM234A, TMEM101, DYRK1B, UBE2I, NDUFB1,
DENND4A, DCT, CPSF2, BTN3A2, ZNF555, WDR43, NEK2, ZNF573, ZFP82, CLASP2, PTPRU, OBSL1, INHA, RPS4X, PROSER3, LBX1, CIC, XKR6, SEC23B, RCOR3, RAB11A, ALDOA, LAMTOR5, HSPE1-MOB4, HSPE1,
HSPD1, EXO1, TSC22D4, PEMT, NFKBIL1, KMT2B, HNRNPA0, FAN1, ATP6V1G2, TOMM22, MAF1, CSTF2T, UTP3, PNPLA6, H4C8, BLOC1S1, ZNF570, ZNF569, SF3A1, NIM1K, CCDC157, TMEM167B, CREM, ARNT, RPLP0,
JAGN1, HIPK1, HEXIM1, ZNF850, DPY19L4, COG2, C17orf75, ZNF585B, ZNF358, USP15, SLC35B1, NFX1, ARIH1, THOC3, ZC3H6, ZSCAN30, ULBP1, UBE3C, UBE2B, SPRED1, RAVER1, NEURL2, H4C3, CTSA, IFT38,
CALM2, ZNF773, WDR70, SLC25A16, PPIP5K2, GIN1, ZNF221, HDAC4, C2CD5, C19orf53, ADK, YWHAE, UBR4, THAP10, SEMA6D, RPS7, MYO9B, MCC, LRRC49, IQCH, HAUS8, GPR108, FUS, ALDH9A1, AAGAB,
TSHZ2, SNRNP35, BRD7, PSMC4, PINX1, LNPEP, HOMER1, GID4, BORCS7, ATPAF2, ZNF546, ZFP14, STX6, LSG1, NT5DC1, KIAA0319, ZNF337, PKM, PFKM, GMNN, CDK12, ZSCAN22, TXN2, SYS1, OLAH,
NR1H3, MRPS35, KDM5A, H4C15, H4C14, CCDC77, RIMOC1, UQCC6, ACP2, TBL3, SEC24C, RPL38, PPP2R3B, MRTO4, EMC1, RRN3, PSMD3, HCFC2, GLT8D2, BLOC1S2, SMG9, MIS12, GARS1, DERL2, DDX59,
UTP11, SLC35A1, RAB5IF, PNP, PIH1D2, NKAPD1, EIF2S1, ATP6V1D, ZNF594, VPS13B, STXBP3, STOML2, RAD52, NUDT15, NOTCH2NLA, ZNF827, TVP23B, RAB5A, MFN2, EFHB, ABT1, ZNF780A, ZNF226, RBM19, FAM227B,
DTWD1, CAPNS1, ING4, TM9SF1, COPS7A, AUNIP, TUFM, TPR, PHF8, ODR4, FITM2, C12orf43, ATF6, ZNF227, FBXW4, WDR18, SIRT2, NFKBIB, ACBD3, S100A2, MRPL53, CEP162, VEZT, SPEF2, RIF1,
PEPD, GTF3C6, FGD6, EIF1, RPS12, POLI, INO80B, GFRA1, DCLRE1B, COA6, AP4B1, WDR4, PRMT2, PPM1D, NUP188, NDUFB3, MZF1, GFM1, HYCC2, DOLK, BACH1, WTAP, TRAPPC9, TMED1, SOD2,
RPA2, H2BC26, H2AC25, FOXJ3, DLAT, SRP9, PRC1, HARS2, HARS1, GPATCH1, EPRS1, C7orf25, ALG10, MARS1, IRF9, ARHGAP9, ZNF180, ZFP1, RPL26, NLRX1, FEM1B, EXOC2, SAMD4B, ADGRE5, ABHD2,
RSRP1, RCCD1, DYRK4, SYCE2, WHR1, SLC25A23, PTK6, MYL6, DXO, DCAF10, UNK, NOTCH2NLC, GOSR1, VPS52, TNPO3, RPS18, KDM1A, IREB2, C10orf88, PSD, MITD1, HDAC8, VWA7, USE1, GTPBP3,
ENDOV, PEX39, MYL12A, COQ8A, BSDC1, ADAMTSL2, SECISBP2L, FBXO22, ANKRD54, TTC9C, PRKCI, PCIF1, NTNG2, NAGK, KCNK1, HNRNPUL2, HIBCH, HDAC2, CMBL, TACO1, RITA1, RBM34, PHF3, DDX54, XKR8,
WDR62, UCHL5, THAP8, SZT2, RO60, MED8, ZNF391, TXLNB, RPS29, MIB2, DDIT4, ZNF451, RAB11B, PIGO, CEP350, ZNF593, TRIP11, PRMT3, MTG1, MRPL38, IPO9, DHX8, CCNE1, C1orf232, PAK4,
GET1, KICS2, BIRC3, TBC1D19, HES1, EDC3, CUL7, ZNF345, VPS35L, SSBP2, SLC1A3, PGAP1, OGA, NRSN2, KNL1, HMGA2, WDR26, PEAK1, HMG20A, CCDC88A, UBB, PSMD9, PREX2, KIF15, KIAA1143,
HPD, GINS3, ZSWIM7, ZKSCAN3, TTC19, PRKAB2, CHD1L, TNPO2, STX12, GPN3, FAM216A, XTBD1, ZNF284, SPNS1, SARS2, PCNP, MRPS12, ARHGAP5, SLC44A1, HEXIM2, DDX5, B4GAT1, ATP5IF1, TOMM20, TMEM39B,
PRR14, PPP6R3, NUDT18, BRF2, ATF3, AP2B1, YTHDF2, PMF1-BGLAP, PMF1, NUDCD3, HTR3A, GNAL, ATP5MC2, VPS29, RAD9B, PLPPR2, NMNAT1, LZIC, MRPL24, HINT3, COPS4, PRPF40A, NCDN, MRPL4, KIAA0319L,
ARL6IP6, ANKRD36, TRIP6, SRSF7, OGDH, NUP153, LARP1, CCDC91, ZNF501, TMA16, TGFB3, RHBDD3, PMVK, KLHL32, EWSR1, DHDDS, TFCP2, MLF2, MAP4, KCNMA1, DPYSL3, CNOT6, ZCCHC4, SRSF1, RBM6,
FBXO38, ASH2L, AATF, ZNHIT3, YBX3, NUMBL, CYCS, BANP, ADAMTS10, TRMT2A, TNFRSF10D, SCNM1, RANBP1, LYSMD1, RTEL1, PSMC5, MYH7B, KLHL18, KIF9, HSPA9, GSS, FTSJ3, DNAJA3, SYNJ1, PCSK1N,
ISG20, GSTA4, FAAP24, CWC25, CEP89, NOL7, GDF5, CHD1, NECAP2, COG7, ZNF567, TJP3, TIPRL, PRMT5, PPP1R7, PASK, NOTCH2NLB, CTNNB1, CBX1, BDP1, ARG2, AP3M1, VPS37A, PPARGC1A, NAPA,
FNTB, CNOT7, THEM4, KBTBD7, DNAJC16, TRMT1, MRPL45, INTS9, HMBOX1, GSPT1, SSNA1, MAPK1IP1L, HLCS, GPAM, GHITM, ANAPC2, DYNLT4, NLE1, HDDC2, CDADC1, BTBD19, ADAM15, ZNF426, SYT14, NDUFS4
